# LINC02308

Organism: Homo sapiens
Source: Enrichr library lncHUB lncRNA Co-Expression
Set type: genes whose expression correlates most with the named gene across public RNA-seq samples
Resource: https://amp.pharm.mssm.edu/lnchub/

Genes (100):
MYL6B, UBE2D4, MRPL33, DBN1, MMP24OS, SMIM32, CFAP96, HNF1B, IFT22, RDH5, SPMIP1, FAM229B, MCRIP1, PLPP7, GJD4, CTF1, C9orf50, MDH1B, CHRNB1, ANKS3, TBCB, VPS37D, DALRD3, CRYAB, SEMA6C,
BIN1, GLIS2, MPV17, COG8, COQ9, GLDC, LRRC17, PRAF2, HSD11B1L, SCHIP1, KCP, SMARCD3, ARL16, RAPSN, FUZ, NIT2, COA5, CTXN1, LIAT1, SLC25A11, FHL1, ENKD1, HCFC1R1, DOK5, HOXA3,
HOGA1, IL17RB, MYF5, CAV3, COX5B, KCTD16, LMAN2L, TPK1, ATP6V1F, CHRNA1, TSNAXIP1, MMP24, TRAPPC1, EMX2, POLR2J, CREB5, RHEX, ASB18, TCTN1, MORN2, HSBP1, TCEA2, ANKRD2, LYG1, NF2,
ATXN7L2, MOSPD3, MYOD1, IQCJ-SCHIP1, CCDC106, DYNC2LI1, MYMK, PDZK1IP1, PDF, WDR45, RSPH14, TMEM139, STON2, RTL8C, GET3, SMTNL2, PTH2R, NPHP1, CCDC198, WIPI2, IFT43, PJVK, ABHD8, GALNT11, FAM181A
